Set: dendrite guidance (GO:0070983)
Species: Drosophila melanogaster
Database: FlyEnrichr library GO Biological Process GeneRIF Predicted zscore
Set type: genes predicted for the term from their co-expression with genes already linked to it

Genes (78):
- Snoo (Sno oncogene)
- Toll-6 (Toll-6)
- Rbfox1 (RNA-binding Fox protein 1)
- Pcf11 (Pcf11 cleavage and polyadenylation factor subunit)
- Wnt5 (Wnt oncogene analog 5)
- sick (sickie)
- Lrrk (Leucine-rich repeat kinase)
- TBPH (TAR DNA-binding protein-43 homolog)
- Pvf3 (PDGF- and VEGF-related factor 3)
- bchs (blue cheese)
- futsch (futsch)
- fz2 (frizzled 2)
- Ace (Acetylcholine esterase)
- Sema1a (Semaphorin 1a)
- EcR (Ecdysone receptor)
- Nlg2 (Neuroligin 2)
- brp (bruchpilot)
- S6kII (Ribosomal protein S6 kinase II)
- Eip75B (Ecdysone-induced protein 75B)
- robo3 (roundabout 3)
- trio (trio)
- elav (embryonic lethal abnormal vision)
- DIP2 (DISCO Interacting Protein 2)
- zfh2 (Zn finger homeodomain 2)
- Nrx-IV (Neurexin IV)
- wnd (wallenda)
- 18w (18 wheeler)
- Ten-a (Tenascin accessory)
- kug (kugelei)
- Sxl (Sex lethal)
- Nrx-1 (Neurexin 1)
- stan (starry night)
- Actbeta (Activin-beta)
- rg (rugose)
- unc-5 (unc-5)
- robo2 (roundabout 2)
- PlexB (Plexin B)
- Zyx (Zyxin)
- kn (knot)
- ewg (erect wing)
- dlg1 (discs large 1)
- CASK (CASK)
- Cap-H2 (Chromosome associated protein H2)
- Dys (Dystrophin)
- Gprk2 (G protein-coupled receptor kinase 2)
- bun (bunched)
- Dap160 (Dynamin associated protein 160)
- Nf1 (Neurofibromin 1)
- unc-13 (unc-13)
- beta-Spec (beta Spectrin)
- Dscam1 (Down syndrome cell adhesion molecule 1)
- pum (pumilio)
- emc (extra macrochaetae)
- Toll-7 (Toll-7)
- Fak (Focal adhesion kinase)
- CadN (Cadherin-N)
- aPKC (atypical protein kinase C)
- Galphao (G protein alpha subunit o)
- Khc-73 (Kinesin heavy chain 73)
- ct (cut)
- Lar (Leukocyte-antigen-related-like)
- chn (charlatan)
- AGO1 (Argonaute-1)
- spen (split ends)
- mle (maleless)
- ths (thisbe)
- alpha-Spec (alpha Spectrin)
- gogo (golden goal)
- tara (taranis)
- Sema2b (Semaphorin 2b)
- fred (friend of echinoid)
- PlexA (Plexin A)
- sns (sticks and stones)
- Ephrin (ephrin)
- pan (pangolin)
- Cirl (Calcium-independent receptor for alpha-latrotoxin)
- Sik2 (Salt-inducible kinase 2)
- RhoGAPp190 (Rho GTPase activating protein p190)
